Disease: primary pigmented nodular adrenocortical disease 3
Species: Danio rerio
Database: Alliance of Genome Resources disease annotations
Description: A primary pigmented nodular adrenocortical disease that has material basis in heterozygous mutation in the PDE8B gene on chromosome 5q13.3.
Identifier: DOID:0070548
Synonyms: adrenal Cushing syndrome, due to PPNAD3; PPNAD3
Parent terms: is a primary pigmented nodular adrenocortical disease
Evidence codes: IEA electronic annotation

Associated genes (1):
- pde8b (phosphodiesterase 8B): implicated via orthology, IEA based on PDE8B (Hsa)
